Organism: Mus musculus
Source: miEAA, miRWalk GO mature

microRNAs (5):
- mmu-miR-15a-5p
- mmu-miR-26b-5p
- mmu-miR-30e-5p
- mmu-miR-324-3p
- mmu-miR-7b-5p

microRNA set: GO0033153 t cell receptor v d j recombination
